# Carcinoma of supraglottis

Organism: Homo sapiens
Source: DisGeNET, all sources
Class: Neoplastic Process

Score below 0.1, mostly text-mined (7):
ETV4, FLT4, KRT19, PTEN, THBS2, XRCC3, LYVE1

UMLS: C1299240
